# abnormal adaptive immunity

Organism: Mus musculus
Source: Mouse Genome Informatics, Mammalian Phenotype annotations of single-gene genotypes
Further genes annotated only to more specific terms: 1463

anomaly in the function of the response of antigen-specific lymphocytes to antigen, including the development of immunological memory

Genes whose perturbation gives this phenotype (18):
- Nlrp10 (NLR family, pyrin domain containing 10): Nlrp10<tm1Seis>/Nlrp10<tm1Seis> PMID:22538615
- Bcl6 (B cell leukemia/lymphoma 6): Bcl6<tm1.1Meln>/Bcl6<tm1.1Meln> PMID:23455674
- Tff2 (trefoil factor 2 (spasmolytic protein 1)): Tff2<tm1Blin>/Tff2<tm1Blin> PMID:16121031
- Ifng (interferon gamma): Ifng<tm1Ts>/Ifng<tm1Ts> PMID:9653090
- C3ar1 (complement component 3a receptor 1): C3ar1<tm1Raw>/C3ar1<tm1Raw> PMID:12421977
- Cr2 (complement receptor 2): Cr2<tm1Tft>/Cr2<tm1Tft> PMID:12479818
- Cd40lg (CD40 ligand): Cd40lg<tm1Flv>/Cd40lg<tm1Flv> PMID:7882172
- Igh-V (immunoglobulin heavy chain variable region): Igh-V<tm1Jjk>/Igh-V<tm1Jjk> PMID:10811914
- Aire (autoimmune regulator): Aire<tm1Ptsn>/Aire<tm1Ptsn> PMID:21182094
- Clec4b1 (C-type lectin domain family 4, member b1): Clec4b1<em#Tsak>/Clec4b1<em#Tsak> PMID:27887882
- Myd88 (myeloid differentiation primary response gene 88): Myd88<lkd>/Myd88<lkd> PMID:16832055
- Glt8d2 (glycosyltransferase 8 domain containing 2): Glt8d2<tm1Lex>/Glt8d2<tm1Lex>
- Tlr6 (toll-like receptor 6): Tlr6<int>/Tlr6<int> PMID:16832055
- Nos2 (nitric oxide synthase 2, inducible): Nos2<tm1Lau>/Nos2<tm1Lau> PMID:15199408
- Dusp10 (dual specificity phosphatase 10): Dusp10<tm1Flv>/Dusp10<tm1Flv> PMID:15306813
- Lgmn (legumain): Lgmn<tm1Cptr>/Lgmn<tm1Cptr> PMID:19879164
- Klhl6 (kelch-like 6): Klhl6<tm1Sato>/Klhl6<tm1Sato> PMID:16166635
- Plcl2 (phospholipase C-like 2): Plcl2<tm1Tta>/Plcl2<tm1Tta> PMID:14517301

Identifier: MP:0002420
Synonyms: acquired immune response dysfunction; adaptive immunity dysfunction
Parent terms: is a abnormal immune system physiology
Child terms with annotated genes: abnormal leukocyte physiology (1412); abnormal professional antigen presenting cell physiology (991); abnormal type I hypersensitivity reaction (79); abnormal type II hypersensitivity reaction (2); abnormal type III hypersensitivity reaction (6); abnormal type IV hypersensitivity reaction (88); abnormal somatic hypermutation frequency (17)
